cfa-miR-8856
Canis lupus familiaris, miRDB v6.0

Method: targets predicted by MirTarget, scored from 50 to 100; a score above 80 is most likely real

Predicted targets, score 80 to 90 (3):
- FUT8 (fucosyltransferase 8)
- THY1 (Thy-1 cell surface antigen)
- TEX55 (testis expressed 55)

Transcript models since retired from RefSeq, score 80 or more (14):
XM_005623186, XM_005623187, XM_005623188, XM_005623190, XM_005623191, XM_005623192, XM_005623193, XM_005623195, XM_005623196, XM_014108830, XM_014113233, XM_014115654, XM_014115655, XM_014115656
